Organism: Homo sapiens
Source: miEAA, NPInter precursor

microRNAs (2):
hsa-mir-196a-2, hsa-mir-320a

microRNA set: DENND4B
